Organism: Homo sapiens
Source: MSigDB 2026.2.Hs, GO molecular function

Members (9):
- ITGAD (integrin subunit alpha D)
- ITGB1 (integrin subunit beta 1)
- ITGAL (integrin subunit alpha L)
- ITGAX (integrin subunit alpha X)
- ITGB3 (integrin subunit beta 3)
- ITGB2 (integrin subunit beta 2)
- ITGA2B (integrin subunit alpha 2b)
- CD209 (CD209 molecule)
- ITGAM (integrin subunit alpha M)

Gene set: GOMF_CELL_ADHESION_RECEPTOR_ACTIVITY
cell adhesion receptor activity
Exact source: GO:0004895
